Gene list: MDAMB468
Species: Homo sapiens
Database: Harmonizome dataset CCLE Cell Line Gene CNV Profiles
Set type: cell line
Association: gene-cell line associations by copy number variation of gene across cell lines
Measurement: copy number variation by microarray

High copy number (595):
ACOT2 PPP1R12B ERBB4 FGF7P3 FGF7P6 FKBP9P1 AGAP4 WASHC2C ZNF321P ZNF816-ZNF321P OLFM2 PIN1 UBL5 ZNF846 FBXL12 COL5A3 C3P1 SHFL RDH8 KEAP1 S1PR5 AP1M2 ANGPTL6 PPAN MIR1238
ATG4D KRI1 PPAN-P2RY11 CDKN2D P2RY11 SNORD105 SNORD105B S1PR2 DNMT1 MIR4322 EIF3G DNM2 ILF3 SLC44A2 ILF3-DT QTRT1 MIR638 SNTG2 VSTM2A VSTM2A-OT1 LINC01194 EBLN3P LANCL2 VOPP1 PDE4A
CDC37 MIR1181 ICAM3 RAVER1 FDX2 TYK2 ZGLP1 ICAM4 ICAM5 ICAM1 MRPL4 TOMM5 ZBTB5 POLR1E ZCCHC7 SEC61G DKFZp434L192 LOC650226 MIR4475 MIR4476 MIR4540 MIR3147 GUSBP10 ZNF716 EGFR-AS1
API5 HNRNPKP3 GRHPR KCNA4 SHB EXOSC3 SLC25A51 DCAF10 EGFR ACOT1 FRMPD1 TRMT10B FBXO10 ZNF479 TTC17 MIR129-2 ALKBH3-AS1 SEC14L1P1 ALKBH3 ALX4 MIR670 PHKG1 SUMF2 CHCHD2 NUPR2
FSHB ST6GALNAC5 FGGY ACCSL HSD17B12 C11orf96 FAM74A4 CCT6A SNORA15 PSPH NIPSNAP2 MRPS17 ARL14EP METTL15 BDNF KIF18A MIR610 EXT2 ACCS ZNF713 SEPTIN14 MPPED2 DCDC1 MELK CCIN
CLTA GNE MIR4255 RNF223 LOC283194 TAS1R3 CPTP DVL1 INTS11 PUSL1 ACAP3 AGRN C1orf159 RNF38 EIF3M RCN1 PAX6 IMMP1L ELP4 DNAJC24 GLIPR2 RECK MIR5581 ZC3H12A MEAF6
LITATS1 GRIK3 BDNF-AS LIN7C LGR4 CCDC34 SCNN1D OR2S2 SPAG8 FAM221B HINT2 TMEM8B LINC01342 MIR200B MIR200A MIR429 HRCT1 SPAAR OR13J1 MSMP NPR2 TPM2 CREB3 CA9 TLN1
RGP1 GBA2 RSPO1 CIMIP2B RUSC2 CD72 MIR4667 TESK1 PAX6-AS1 WT1-AS MUC15 SLC5A12 TNFRSF4 TNFRSF18 B3GALT6 SDF4 TTLL10 OR4K13 DNALI1 GNL2 EPHA10 MTF1 MANEAL C1orf122 YRDC
LINC01343 SPATA31F2P LOC100507205 MIR3659 CCDC73 BBOX1 FIBIN ATP8B5P SNIP1 STOML2 FANCG ATOSB PIGO VCP SIT1 CCDC107 ARHGEF39 RMRP DNAJB5 PHF24 PRRG4 SPATA31G1 WT1 ANO3 AIRIM
CDCA8 C1QTNF12 INPP5B UBE2J2 LMO2 C11orf91 CD59 QSER1 FBXO3 MANBA FHL3 UTP11 POU3F1 SF3A3 EDN2 HEATR4 HIVEP3 UNC13B PAX5 OR4K14 OR4K17 MYORG OR4L1 ANKRD20A11P NAT10
KIAA1549L DEPDC7 OR4K15 LIPI CAPRIN1 CAT ABTB2 GALT SPATA31F1 CCL21 CCL19 CCL27 IL11RA SPMIP6 DNAI1 ENHO FAM219A MC5R CNTFR CSTF3-DT RNASE9 RNASE12 RNASE11 PARP2 RPPH1
ARHGEF9 DCTN3 RPP25L SIGMAR1 ARID3C CNTFR-AS1 HSPA13 SAMSN1-AS1 SAMSN1 LOC388813 ABCC13 HIPK3 ELF5 POTED OR4N5 OR11G2 SPIN4 NRSN2 MIR4526 MIMS1 RNMT SNORD126 CCNB1IP1 TTC5 PNP
RNASE10 MIR5190 CIDEA LDLRAD4-AS1 CSTF3 LINC00294 TCP11L1 CYP4F35P RBM11 C18orf61 MC2R CEP76 PTPN2 PSMG2 CEP192 SEH1L MYCBP RRAGC PIP4P1 KLHL33 OSGEP APEX1 TEP1 PRELID3A AFG3L2
OR11H4 TUBB6 OR11H6 CXADRP3 POTEC EHF MIR30E MIR30C1 TRAF6 IFTAP RAG2 RAG1 ANKRD20A5P SPIRE1 LOC644669 GJA9-MYCBP GJA9 MIR548A1 MIR3156-2 NAPG NFYC-AS1 APCDD1 MPPE1 CTPS1 SLFNL1-AS1
SLFNL1 SCMH1 PRR5L COMMD9 MIR3973 LDLRAD3 TXNDC2 CHMP1B VAPA RAB31 ABT1 LINC01278 MACF1 NDUFS5 AKIRIN1 IMPA2 RNF144B HMGN4 GPR39 RIMS3 ZNF519 CITED4 KCNQ4 PPP4R1 LDLRAD4
TWSG1 RALBP1 TRIM44 FJX1 PIEZO2 BTN3A1 BTN2A2 BTN3A2 TRIM38 H1-1 HFE H2AC4 H1-6 H4C3 H2AC6 H2BC4 H3C2 ZNF322 H4C2 H2BC3 H3C3 H1-2 MIR3976HG MIR3976 RHBDL2
TMEM200C MIR3156-3 H3C1 H4C1 HCG11 BTN1A1 LOC285819 GNAL BTN2A3P BTN2A1 LRRC30 MIR1343 APIP NFYC DEK LAMA1 LINC00668 NDUFV2 H3C8 H2BC10 H4C8 H4C7 H4C6 H2BC9 H3C7
ANKRD12 H3C6 H2AC8 H1-3 H2BC8 LINC00526 AKAIN1 LINC00667 ZBTB14 EPB41L3 H1-4 H2BC5 H2AC2P H2BC1 H2AC1 SLC17A4 SLC17A1 SLC17A2 ZNF684 PDHX ANKRD30B BTN3A3 PAMR1 SLC1A2 H4C4
H2BC6 H4C5 H2AC7 H2BC7 H3C4 CD44 LINC01387 MIR4317 SLC17A3 GMNN RAB12 MTCL1 C6orf62 ARHGAP28 SCGN PPIEL SNORA55 PABPC4 RIPOR2 KAAG1 TDP2 MRS2 EXO5 USP14 THOC1
BMP8A L3MBTL4 LINC00470 ADCYAP1 LOC100192426 ALDH5A1 KIAA0319 ACOT13 GPLD1 ZFP69B SMAP2 ZFP69 HDGFL1 ROCK1P1 OR10C1 SOX9 OR2H1 MAS1L CARMIL1 OR12D2 OR11A1 OR12D3 COLEC12 METTL4 NDC80
CD24 PRL TYMS TYMSOS CLUL1 CMAHP HEYL NT5C1A HPCAL4 SCAND3 DLGAP1-AS5 MOG GABBR1 ZFP57 HLA-F UBD CBX3P2 HLA-F-AS1 IFITM4P OR2H2 SNORD32B LINC01015 HLA-G LOC727896 LPIN2
LOC554223 HCG4 OR5V1 MIR4639 MYLIP TMCO2 ZMPSTE24 SHLD2P1 PRSS16 H2BC11 LOC100270746 MIR3143 H2AC12 H4C9 H2AC11 H2BC12 YES1 NRSN1 EMILIN2 ID4 NBAT1 OR2B3 OR2J3 GPX5 TRIM27
LOC401242 ZNF311 LOC100129636 OR2W1 STMND1 OXCT2 RLF DLGAP1-AS3 MBOAT1 SOX4 RNF24 COL9A2 GMPR LINC00240 DTNBP1 OR14J1 ZSCAN23 PPIE GPX6 LOC100130357 TBC1D7 MYOM1 PPT1 BMP8B TRIT1
ENOSF1 CD83 MCUR1 RANBP9 NOL7 POM121L2 ZKSCAN4 ZSCAN26 NKAPL TOB2P1 ZSCAN9 GUSBP2 ZSCAN12 PGBD1 ATXN1 OR2J2 VN1R10P GFOD1 ZNF391 ZNF204P

Low copy number (144):
UBN1 LOC145783 GLYR1 CDIP1 SMIM22 KIR2DL3 ZNF500 NOL4L C16orf96 ZMIZ2 DNAAF8 AP4S1 KRT33A TMEM80 TCF12 EIF3H PPL F2RL1 SEPTIN12 ROGDI HIBADH AGXT2 ELAC1 GRHL2 ATP7B
ANKS3 UBALD1 NUDT16L1 MGRN1 SUN5 SPMIP7 DEAF1 KRT33B SYT9 FAM20C GAB1 STXBP6 KIR2DL1 RAPGEF5 ACSL4 NKD1 THSD7A CHRNA7 MECOM CDH12 TP53TG3D SNX29 LOC100303749 NKAIN3 ERBIN
MAGI2 ZNF385D SFRP2 TLR2 RNF175 RSPO4 ADORA2A-AS1 LOC643542 SLC6A10P GOLGA8T SREK1 ANXA2P1 NETO1 CELA3A LINC02249 MND1 TRIM2 CTNNA1 KCNQ3 CRPPA CR1 PAG1 CHRFAM7A DMXL1 RANBP17
TMEM131L TRIO DHRS4L2 RCBTB2 MIR5087 LPAR6 DHX38 ENTREP2 ZNF385B GRID2 PPP4R1L ASIP AHCY GNAS GNAS-AS1 MIR296 MIR298 NPEPL1 STX16-NPEPL1 STX16 RAB22A NELFCD ANKRD40 APCDD1L PDE4D
EDN3 CTSZ ATP5F1E ZNF831 LUC7L3 TMEM92 SAMD14 PDK2 VAPB DLX3 DLX4 PTPRT RB1 SLC35B1 FAM117A TAC4 FLJ45513 KAT7 H1-9P COL1A1 PPP1R9B SGCA SLMO2-ATP5E PRELID3B TUBB1
ACSF2 RSAD1 CHAD SPATA20 EPN3 MYCBPAP CACNA1G-AS1 MRPL27 LRRC59 EME1 CTNND2 RBFOX1 ABCC3 KCNIP4 XYLT2 TOB1 TOB1-AS1 WFIKKN2 LOC284080
